Organism: Homo sapiens
Source: miEAA, miRTarBase mature

microRNAs (2):
- hsa-miR-215-5p
- hsa-miR-192-5p

microRNA set: C9orf163
